Kit/KIT
Homo sapiens, PTMsigDB

Category: kinase substrate sites curated by PhosphoSitePlus

Substrates and sites (4):
- KIT (KIT proto-oncogene, receptor tyrosine kinase): Y553; Y703; Y568; Y547; Y936; Y721; Y570; Y823
- LAT2 (linker for activation of T cells family member 2): Y110; Y118
- PHB1 (prohibitin 1): Y259
- SLA (Src like adaptor): Y273; Y120; Y258
